Organism: Candidozyma auris
Source: Gene Ontology annotations
Aspect: molecular function
Evidence codes: IEA electronic annotation

Genes annotated directly (1):
- CJI97_001913: enables, IEA

GO term: prephenate dehydratase activity
Catalysis of the reaction: prephenate = phenylpyruvate + H2O + CO2.
Identifier: GO:0004664
Parent terms: is a hydro-lyase activity
